Transcription factor: SP1 (Sp1 transcription factor)
Species: Homo sapiens
Database: ChEA3 tissue library, all tissues
Content: genes co-expressed with the factor in samples of this tissue

Co-expressed genes (300):
DDX17, RNF169, PBX2, CNOT1, TRAPPC10, KDM3B, ADAR, MED13L, ELF4, IGF2R, NUFIP2, PICALM, KDM5C, SRRM2, PTBP3, UBR4, XPO6, NUP153, HNRNPUL1, MCL1, TLN1, KDM2A, UPF1, ACIN1, ZNF592,
TCF20, KLF13, TRIP12, NBEAL2, HUWE1, EIF4B, TRRAP, SMCR8, BLTP2, STRN, ISY1-RAB43, NSD1, SLC6A6, PRPF8, WNK1, TRIM25, EHBP1L1, ATP11B, DNM2, ARAP1, BAZ2A, ACTR2, SUPT6H, CBL, KHNYN,
DIAPH1, FAM120A, STAT5B, NADK, WDR26, NOTCH2, STAT6, ZDHHC20, ESYT2, SSH2, LMNB1, HNRNPL, USP24, GRK2, NOP9, TEP1, CPSF7, P2RY13, SMCHD1, ZDHHC5, CTDSP2, LDB1, RCOR1, TMEM164, ZDHHC18,
IQGAP1, ELK4, GCN1, PRRC2A, VASP, UBTF, SRCAP, NUP210, SMAP2, EP300, CSF2RB, TLR8, GRK6, MBOAT1, SLC12A6, UBN1, MED13, HNRNPU, ATXN1L, PTPRJ, HTT, SMG1, ARHGEF2, KDM7A, BRD2,
AHNAK, SF1, PRKDC, NUP98, DIDO1, CMTR1, UBP1, MARK2, RXRA, TNFRSF10C, AHCTF1, MXD1, LYN, SEC16A, MARF1, SMARCD2, HDGF, DOCK8, WDTC1, MAP3K3, NR2C2, SORL1, ATXN2L, MTPN, IL17RA,
TLR6, INPPL1, RP11-488L18.4, PANK3, MYH9, IPO7, PACSIN2, CTDSP1, NCF2, GATAD2A, GLYR1, MAML1, CHST15, TATDN2, PREX1, SEPTIN9, RAD23B, MCM3AP, MYO9B, SLK, SP3, WIPF1, EVI2B, ASXL2, RASSF3,
TRANK1, ARHGEF11, PATL1, ARHGAP30, PPTC7, GANAB, ATXN7L3, LCP1, SUN2, TGOLN2, CTSS, RNF213, MNDA, PPP6R1, U2AF2, FAM53B, DOCK2, FGL2, NUP205, TLR1, TBC1D2B, FBRS, EEF2, NIBAN1, CDC42SE1,
MPEG1, PCNX1, LRRK2, NIN, SMG5, PTPRC, USP32, CREBBP, ARHGAP27, KPNB1, OGT, BACH1, ARFGEF2, GNA13, RPS6KA1, VNN2, PRMT2IP, FMNL1, ADGRE5, HIPK1, ICE1, POM121, CLTC, MYO1F, CDKN1B,
DOCK11, SH3BP1, IL13RA1, AP5B1, TXNIP, FOXO4, TYK2, PTBP1, TOPBP1, SETD1B, TM9SF3, TMEM127, PARP4, FPR1, RALGAPB, LRP10, DDI2, MED12, ARHGEF18, TLR4, APH1A, VPS13D, UGGT1, EIF4G1, RASSF2,
IKZF1, CYTH1, RAB35, OGFRL1, UBR5, DCAF15, MAPK14, ZFP91, LASP1, SF3A1, AKT1, AKNA, WDR82, HIRA, THEMIS2, PLXNC1, ZC3H11A, INCENP, DDX6, WASH5P, MLEC, HCFC1, ERBIN, ZNF664, KIAA0040,
EPB41, GPBP1L1, MSL1, PACS1, DDX42, PXN, SH3BP5L, MAP3K1, NUMA1, RARA, CSK, KAT6A, EIF3B, USP19, PLCB2, ARF3, CCAR2, RCC2, ZNF217, MAPKAPK2, FPR2, CNOT3, XPOT, VSIR, LILRA1,
FRAT2, TAF15, MSN, MBNL1, UHMK1, PCNX3, STK40, SNRNP200, PPP2R5A, PABPC1, GNAI2, CXCR2, POLR2A, TRAPPC14, TLR2, KMT2D, ABCA7, GLT1D1, HNRNPA3, KHSRP, SMG7, TAOK2, XPO1, DDX39B, RAPGEF1
